Gene list: PMC7481169-277 2020 4194 MOESM7 ESM.xlsx-RUNX1 R139G-Unnamed 1 RUNX1
Species: Homo sapiens
Database: Enrichr library Rummagene transcription factors
Study: PMC7481169
Set type: gene sets mined from supplementary tables of open-access papers
Resource: https://rummagene.com/

Genes (1153):
SLC12A9, TCP11L2, GPNMB, PIK3AP1, ACSM4, RIN2, PSG6, RSPH4A, OR2F2, TREM2, DRAM1, SLFN12, ANKRD22, SCNN1A, NLRP6, ITGAM, CCRL2, SERPINA11, ABCG2, TIE1, ABCC4, ASB16, CTSV, P2RY13, CFB,
LYZ, TMEM117, CD68, OR4C11, PRKCE, GPAT3, P2RY12, CYP3A43, PLD1, ELOVL3, ERRFI1, STK26, MRC1, KCNN3, TYR, TMEM65, OR10H1, HBE1, RPL13A, SPOCK3, PELI1, BMX, ARHGEF3, SLC14A1, ATP1B2,
MARCKSL1, PHF19, RAB39A, CLPS, TMEM243, ELFN1, TLR8, IFIT2, DENND2D, TMEM207, PAQR9, ABHD12, NLRC4, ARRDC4, CYBB, P2RX7, RNF213, FADS6, ACTRT2, OR13A1, CPQ, ZNF670, PRSS1, PADI4, ARNT2,
H4C3, PLEKHM3, GML, MGST1, ADRB2, HCAR1, DNAJC5G, GNL3, RHBDL1, TUBA3D, CYBA, TGIF2LX, SLC22A25, OR5T2, USP6NL, CEACAM1, SLC9A9, CLDN15, KRT71, GOLM2, PTGER2, CYP4F3, IMPG1, PABPC4, SIGLEC10,
TTC9, KRT4, H4C1, STOM, SLC18A2, KIR3DL1, ZNF483, TMC7, OLFML2B, ADH1C, PGLYRP1, MEGF9, F7, KIR2DL4, TNFSF12-TNFSF13, OGFRL1, TMEM267, CD300C, LYL1, PPARD, PDE2A, HSD11B1, F5, MRGPRX3, NOL4L,
MYO10, NUMB, AKR1B1, GRHL1, CYP3A5, TSLP, C3, PROM1, BEX4, CAMK2D, ASIP, TMEM102, RNASE12, MPZ, VCAN, CYP4V2, OR56A3, OR56B1, H3C14, PDE7B, CEBPD, OR6C3, SAMD10, CHST3, CAMP,
STAP2, MPDZ, MXI1, RASGEF1B, HLA-DMB, PPP1R2B, IL6R, SCAMP5, LRRC75A, PAPLN, OR10X1, H3C2, KRTCAP3, CPOX, GSTA1, MAPK13, SORT1, UBE3D, TRPC7, TUBA3C, GDPD3, F13A1, MUC6, KCNK5, KRT75,
SLC22A15, LALBA, CALCRL, RPL7, CYP39A1, ACOD1, PLIN3, TBC1D2, DOCK7, IFNA7, OR5L2, CREBL2, PGK2, ADCY8, CELA3B, SLC28A2, OR6C75, STX1B, TNFRSF1A, ERMAP, H4C13, TNFRSF8, TAF1D, PCDHB8, CYP4A11,
MMP25, GART, RASSF3, MYO7A, AKR1C2, IL36R, CKAP4, STAC3, KRTAP4-3, H4C6, CCDC122, KIF26A, SLC25A25, TSPAN32, UNC93A, GLIPR1L1, CD14, IL1R2, ZSCAN5A, ZSCAN29, SPINT4, TRPM6, NF1, TNNI2, B3GNT8,
VCAM1, TRABD2B, EIF2S3, IGFBP5, CPD, S100Z, GJB3, TLR1, STK32B, PAPPA, MAGEB5, GBE1, OR5M1, TPST1, PPEF2, GDA, CSF1R, CAPN6, LTC4S, OR7G3, PGM1, SPATC1, TCN2, UGT2B17, NOP56,
ACAT2, VAV3, AMPD3, TMEM213, OR5L1, DUSP22, SP140L, DGKA, TGFBI, H4C4, PLD4, OR4D1, MSR1, ZSCAN5B, SUN2, SLC22A10, HOXA7, AKR1C1, N4BP2L1, RBP7, TSSK3, NOP58, PDGFRB, GSTA5, GCHFR,
OR10AG1, REEP1, CCDC126, SNX29P2, LAMB3, SPP1, CACHD1, ATRNL1, WDR49, LRRC25, NFAM1, ARFGEF3, FGFR3, SP110, RETREG1, ANKRD54, IL6ST, RAB38, FMNL3, OR13C8, CD177, EHD3, INPP1, CES1, OSTN,
MS4A13, PPP1R3B, CTXN1, APOH, SLC35E2B, INSL5, OR5B21, PAG1, KRTAP4-5, KIR2DL3, PIK3R5, MS4A6E, OR7C2, GK5, PI16, LATS2, DUS4L, PYHIN1, NRP2, ITIH5, PTPN18, SLC18B1, LY75, PTPN3, RBM20,
OR1N2, SP140, AMIGO2, KRTAP10-9, INPP5J, NUP35, H4C2, ADAT1, KERA, EOMES, MGLL, FCHSD2, IFNA21, THEMIS2, DIP2A, ID3, TLR3, SLA, BPHL, PARM1, SLC5A3, FCGRT, OR4C46, TRPV5, P2RY6,
SLC27A4, SCN4A, STRA8, TMEM218, OR5AP2, PSG1, ATRN, SLC37A2, SAA2, KRTAP10-6, GJA5, CXCL10, REEP3, GNG11, GABRR2, CDH2, PNMA1, CD302, OSBPL6, CDK15, TRIB1, TMEM273, ASPDH, TNFSF12, IL7R,
RHOU, ST6GALNAC5, KIR2DS4, CXCR2, MS4A6A, HSPBAP1, IRF7, GAPT, PTPN20, GFI1B, ARHGEF12, MID1, CCDC125, RNASE4, TYRO3, GUCA1ANB-GUCA1A, RAB20, CA4, PCYOX1, UGT2B4, IFNA2, SLC29A3, USP18, KEL, ITGA1,
OR2AG1, PBX2, ZSCAN5C, PPP1R2, ARHGEF37, PRSS12, CARD11, NKRF, MMP7, FMO5, NOXRED1, KRTAP10-10, GDF15, IFIH1, CTTNBP2NL, EVL, SPI1, SMO, SLCO4C1, NANP, FCGR1A, OR6N1, SH3BP2, SNURF, MSRB3,
H3C13, OR5K2, LBP, CCL1, RNF144B, KBTBD7, SNCG, HPSE2, F11R, LPCAT1, CD19, CALB2, ATP6V0C, P3H4, SYNE1, CD226, ABCA6, ZDHHC14, NTN3, DMWD, CYP2C19, ASB4, DDX60, INSR, SASH1,
TCAF2C, CLU, CASKIN2, EIF2S3B, FAS, IL10, CALHM6, LRRC27, ENPP5, KRTAP4-11, LDHB, PODNL1, GPR65, GSDMD, GPC1, EBI3, FOXR2, GALC, FMNL2, SLC25A20, AXL, EPPIN-WFDC6, IL1RAP, IFIT1B, ATR,
TIFAB, RAB4A, CRY2, ELANE, FEV, GIMAP6, FCRL6, LAPTM4B, PACRGL, USP41P, IRX6, HECTD2, CYP2C18, PLA2G1B, TLR7, ZNF879, HOXB2, ODAD4, MNDA, H2BC1, IFNA16, RMI2, LRG1, VPS26C, KIR2DS5,
PRDM12, OPN1MW3, HEPHL1, SELL, PHF11, ST8SIA6, GSDMC, CRYGC, PRTN3, HNMT, FHL1, ABCG1, RNASEH2C, CYP4A22, CNGA1, MAB21L2, ISG15, ONECUT1, SKIL, MPST, SIGLEC24P, PTGR1, DDIT4L, ALAS1, PTPRN2,
FAR2, CTSS, OR1Q1, CLEC12A, TSPAN13, GCAT, CYP4F22, GATM, SERPINB9, COLEC12, OR5M10, TTC39C, LY75-CD302, ADTRP, ZNF711, RND3, TMEM106A, S100A1, HORMAD1, SLFN13, ITGA2, PEBP1, CYP2C9, CBX4, IFIT1,
AOAH, GIMAP1, STARD8, ZC3H8, RAB7B, PSG4, SORL1, STAT2, MYCT1, FCN1, OR2AG2, OR2T5, OAS3, FKBP1B, HOMEZ, ACSS1, PPARG, FRRS1L, POU2AF2, BST1, DCLRE1B, APP, ARX, RNASE3, LGALS2,
LEAP2, FHIP1A, GALNT10, IGSF6, OASL, IFNA5, GDPD1, ANGPT1, NUDT12, ZFPM1, RSAD2, RBM19, H4C9, IFNA17, SLC7A7, DMRT1, MS4A7, ABTB1, IPO4, GCA, CCSAP, SLC38A8, OR2T29, OR5K1, MAGEB18,
GALR3, RAB32, OPN1LW, IGF2, TMEM216, ME1, GPR84, MPPE1, MS4A4E, HFE, ANKMY1, NMUR2, SOAT2, ZNF516, RFLNB, HLA-DMA, ZNF821, SDC3, MS4A4A, TSPAN8, FNDC8, KCND3, TFB2M, OPN1MW2, ITIH6,
IFI44, SVIP, LMO1, TTC21A, LDLRAP1, CDHR1, SGMS2, KRT80, FGF23, TRIM36, PYCARD, IL22, OR2T4, RCL1, SNX29, RPL30, DAB2, CCDC134, CELA3A, SLC17A7, CA1, TNFAIP6, ZNF112, ZNF124, NOSTRIN,
LY6G5B, RPL21, ALDH3B1, DDAH1, IL36G, JCHAIN, C1RL, TIGD5, GLRX, OR10H5, ATOH8, PRAM1, ACSL1, SLA2, SERTAD3, NQO1, ITGB5, PRG3, VSIR, DHRS7, CCR5, SLC35E2A, HSPA12B, DACH1, AKR1C4,
PRSS57, SGPP1, EPSTI1, MCEMP1, PPAN, BLK, NCOA1, INPP4A, SLC26A3, EPPIN, SLC49A4, SMPDL3A, HPSE, PARP12, NECTIN4, NEURL1, EPS8, CD38, NOC4L, ZNFX1, SLC35F6, IL10RB, ABHD5, KRTAP10-1, GLRA2,
TCAF2, RGCC, IL1RN, H4C5, METRN, FGR, DHX58, OLR1, TMEM176A, CD80, ARHGEF11, ACSS2, USP2, IFNA10, NOB1, RNASE2, UTP25, GRK5, RPL27A, DHDH, ZSCAN5DP, ABCD2, KRTAP10-11, DPP4, H4C12,
TM4SF19, HCK, STEAP3, MSRB1, PPAN-P2RY11, AOC3, MPO, HK3, EIF2B1, CEACAM6, PSG8, PUDP, TNFRSF9, TCF7L2, CYSLTR1, ALCAM, HOPX, RACK1, KRTAP10-2, IFNA8, LGMN, TNFRSF14, FRY, RAPGEF5, ABCA8,
KRT26, AVIL, SUSD2, GTSF1L, DOCK1, RNF5, SLC6A15, IFNA14, GUCA2B, MLF1, TGM3, SLC40A1, APOC2, CLEC4A, UBE2L6, GPR157, CTSB, ADGRA3, PALM, SLFNL1, ZDBF2, PRSS2, SLFN11, H4C8, CHI3L1,
ADH1A, TIMP2, NUPR1, H4C14, SIRPG, IRF5, IFNA6, CAMKK2, SLC38A6, MED31, PSG9, GCLC, GALR2, IFI44L, ITGA3, GSTA3, HPR, DSE, ASS1, OR2A14, KLHDC4, RABGGTB, FCGR1BP, ADAM20, BMP4,
AIF1, IFNA1, SIGLEC1, SLC16A10, SMIM24, GUCA1A, ZNF880, ACAP2, SERPINB10, CSF3R, IL34, FAM20C, FHIP1B, PLEKHG1, ZP3, NDOR1, MTUS1, SHTN1, BPIFC, P2RY2, LONRF3, KLK1, CD96, RND1, ATP2B1,
CCNO, PSG3, SYCP1, KIR2DS1, RCN3, FGD4, CES1P1, CYP7A1, KIR2DS2, SLC7A11, ADSS1, CALHM4, OR2F1, GCNT2, KLF5, SHISAL2B, CCM2L, ABCC5, TAS2R3, DGKG, SNX24, CEACAM5, FANCB, GTPBP8, MYOF,
ITGB2, SFT2D1, ASPRV1, CATSPER4, RORC, CAPRIN2, GSTA2, CEBPE, LYST, SHISA3, CALN1, SPTA1, KLF3, DAGLB, SCP2D1, TUBB6, MBL2, ALAD, MRGPRX2, PSMA8, OR8K3, SLC22A4, RPS13, AGTR1, ZNF136,
CLEC7A, SELENOP, PRSS3, CTSL, PRKCH, RASGRP2, KIAA0513, MFSD2B, PTGS1, DGAT1, DMKN, GPR160, UGT2B7, CPNE5, STON1-GTF2A1L, SEMA4D, TBC1D9, SLC50A1, KCNV2, FN1, CSN2, H4C16, TTC23L, ATP7B, EPOR,
NUCLEOLIN, H4C15, IL15, SQOR, STON1, NAAA, SLFN12L, ZBP1, POLG, G0S2, KIR2DP1, BBS12, UGT2B11, KIR2DL5A, ESRP2, SPINT1, PLIN5, PAPPA2, KCNC2, EVI5, SCARB2, KLHL35, F10, NXPE2, IPCEF1,
NEU1, KIR2DL2, FBP1, CDH1, TMEM37, KLF10, UGT2B28, ATP6V1G3, LHFPL2, ADGRL4, RTP4, AKR1C3, DNAJC6, B4GALT6, OR2Z1, TIMM9, LGI1, CD2AP, H3C15, DYTN, GADD45B, IRAG1, ZNF326, PRR5, KRTAP10-12,
MYO1F, KRTAP10-5, AHSG, KCNT2, KLF4, NPM1, SCD, SCN1B, TICAM2, BMPR1B, PRSS3P2, TFEC, MYLIP, LRRC1, IRF8, PLIN2, SYNGR1, SIGLEC11, IL31RA, WASF1, OR10H2, ENO4, RPL3, CCL2, KCTD17,
CPSF4L, PSG7, ADD2, ERICH6B, UGT2B15, GSAP, ILDR1, SCPEP1, RUBCNL, C5AR1, MPND, ABCB6, GPR132, LPL, PSAP, CACNB4, DPH5, SLC34A2, IFNA13, GPX3, PRR9, FCN2, IFNA4, PCDHB13, OAS1,
PLXNC1, TRIM58, TST, CP, SLC4A4, MGST2, CDC50B, PCGF6, MCUB, IL1B, SRGAP2, BCL2, OR5D18, SGK1, SPNS2, ACTN1, SERPINA1, CD180, AGTRAP, AP1S2, MGAT5B, SYNE2, TMEM141, CD81, BCL2L11,
ELOVL7, FAM168A, PTPN22, ERICH3, MREG, EPB41L4A, LRP1, H4C11, ITGAE, BCL2A1, STYXL1, CLDN1, GPR68, CEACAM7, UGP2, SPINK7, CEMIP, ABCA13, GPBAR1, BSPH1, SLAMF7, UGT2B10, PDE8A, RYBP, KIR3DS1,
EIF5A2, TBKBP1, MAK, RNF26, TLR6, SNX10, REEP6, KIR3DL3, NOD1, KIR3DL2, HP, SAMD3, MAP3K3, CLCA4, FSIP2, MMP19, NOL11, MAN1C1, PXYLP1, THBD, CARHSP1, OR2W1, DGAT2, TAF4B, OR7C1,
TAGAP, DNMT3L, IL13RA1, SIGLECL1, CNN3, OR6P1, SYDE2, MIXL1, KIAA0930, OPN1MW, CTSH, ZDHHC15, FBXL5, SBK3, MAB21L3, GAL3ST2, DENND5B, XRCC4, SLC22A9, MERTK, KIR3DP1, SLC35G1, ERMP1, SLC10A6, CIB2,
ZNF276, PPP1R2P1, SCAMP1, UNCX, BCL2L10, KIR2DL5B, NT5DC3, ATP7A, LRRK2, MGAM, ADAMTSL3, ABCA3, FLT1, OR10A6, TNFRSF21, GP6, KRTAP10-3, PIK3C2A, TAF1A, EPX, OR11G2, ZIC3, MPEG1, KIR2DL1, RPS18,
SIGLEC16, RTKN2, SAA1, KIR2DS3, CDHR2, HSDL1, GALM, CDKN2D, ZNF703, IL18, ABCA2, KRTAP10-4, TGIF2LY, LTF, ATG10, SIRPB1, CRYBG1, RDH12, AFF3, ADH1B, CATSPERE, MAEL, KRTAP10-8, AOPEP, SLC20A1,
SIRPA, UNC93B1, AGPAT2
